Gene set: SUPT1 HAEMATOPOIETIC AND LYMPHOID TISSUE
Species: Homo sapiens
Database: Enrichr library Cancer Cell Line Encyclopedia
Set type: genes highly expressed in a cancer cell line relative to other lines
Resource: https://portals.broadinstitute.org/ccle/home

Genes (251):
SEPTIN1, ACTRT2, ADA, ADAMTS17, AIF1, ANKRD55, ARHGAP19-SLIT1, ARHGAP33, ARMC12, ARPP21, ATP6AP1L, B3GAT1, BCL11B, BOLL, BRME1, C17orf67, C9, C9orf43, C9orf50, CAMK4, CAPSL, CASP12, CATSPERE, CATSPERZ, CCR9,
CD1A, CD1B, CD1C, CD1D, CD1E, CD2, CD247, CD28, CD300A, CD3D, CD3E, CD3G, CD4, CD5, CD6, CD7, CD72, CD8A, CD8B, CDR1, CFTR, CHI3L2, CHRNA10, CHRNA3, CNPY3,
CNTROB, CPA5, CR2, CRB1, CXorf65, DBIL5P, DGCR8, DNAH9, DNAJB8, DNTT, DRC5, DTX1, ELOVL4, EPHB6, EPM2A, EQTN, EVX1, FABP2, FAM187B, FFAR1, FGD3, FGF17, FGR, FLJ23865, FUT2BP,
FYB1, GDF9, GIMAP7, GIPR, GLB1L3, GLT1D1, GNB1L, GPANK1, GPR45, GRAP2, GSC2, GTF3C5, GUCY2F, H4C2, HDAC4, HES4, HES5, HEXA-AS1, IKZF2, IL4, ING5, IRX1, ITK, IWS1, JAML,
KCNJ4, KCNK4, KCNT1, KIF3A, KLK15, KLLN, LAT, LCK, LDHC, LDLRAD4, LEF1, LEP, LHX5, LINC00029, LINC00528, LINC01590, LIPC, LOC100128191, LOC100129726, LOC100130503, LOC100132707, LOC100147773, LOC100288122, LOC100505555, LOC100505960,
LOC100506216, LOC100506226, LOC100506733, LOC100506762, LOC100506895, LOC100507024, LOC100507034, LOC100507064, LOC100507111, LOC100507449, LOC100507600, LOC100507629, LOC150051, LOC154822, LOC155060, LOC254099, LOC286442, LOC286467, LOC339807, LOC441009, LOC641518, LOC645188, LOC645321, LOC79015, LRTM3,
LZTFL1, MAGEE2, MAL, MAP3K19, MIR9-2HG, MROH8, MTMR8, MTRFR, MVB12B, MYO18B, MYO7B, MYOM2, NCAPH2, NCR2, NEU3, NLGN4X, NOTCH1, NOTCH3, NRARP, NTN5, NUDT9P1, OCLM, OGN, OR10C1, OR2H2,
PCBP1-AS1, PCBP3, PFKFB1, PGBDF, PIN1P1, PITPNM2, PLCL1, POLR2A, PON1, PPEF1, PPEF2, PRR30, PTCRA, PVRIG, RAG1, RAG2, RBMY3AP, RGN, ROR2, RORC, RTP5, SALL3, SARDH, SERPINB12, SH2D1A,
SH3GL3, SH3TC1, SHANK1, SHANK2-AS3, SHISA9, SHLD1, SHQ1, SIT1, SLA, SLC25A2, SLC6A7, SLC7A3, SLIT1, SMC1B, SMPD3, SPATA31E1, SPATA45, SPEM2, SPTA1, SRMS, SSR4P1, SUSD4, TASP1, TBCD, TCF7,
TFDP2, THEMIS, TMEM31, TMIGD2, TMPRSS6, TRAT1, TRBC2, TRBV7-3, TRIM36, TSPYL3, TTC16, UCMA, USP49, VIPR2, VWCE, WFDC13, WNK2, XK, ZAP70, ZNF101, ZNF107, ZNF423, ZNF668, ZNF740, ZNF837,
ZSCAN1
